Organism: Danio rerio
Source: Gene Ontology annotations
Aspect: biological process
Evidence codes: IBA biological aspect of ancestor

Genes annotated directly (1):
- cyp17a1 (cytochrome P450 family 17 subfamily A member 1): involved in, IBA

Further genes annotated to more specific terms (9):
asmt cyp11a1.2 hsd17b1 hsd17b12a hsd17b12b hsd17b2 rdh8b vip zmp:0000001048

GO term: hormone biosynthetic process
The chemical reactions and pathways resulting in the formation of any hormone, naturally occurring substances secreted by specialized cells that affects the metabolism or behavior of other cells possessing functional receptors for the hormone.
Identifier: GO:0042446
Synonyms: hormone anabolism; hormone biosynthesis; hormone formation; hormone synthesis
Parent terms: is a biosynthetic process; is a hormone metabolic process
Child terms with annotated genes: C21-steroid hormone biosynthetic process (1); androgen biosynthetic process (2); estrogen biosynthetic process (5); melatonin biosynthetic process (1)
